Gene set: GOBP_HEPATOCYTE_APOPTOTIC_PROCESS
Species: Homo sapiens
Database: MSigDB 2026.2.Hs, GO biological process
Description: hepatocyte apoptotic process
Exact source: GO:0097284

Members (12):
ATF2, BID, CASP6, CFLAR, DNMT3A, GSN, KRT8, MIR675, PPARA, PRKAA1, PRKAA2, RB1
